Organism: Gallus gallus
Source: Gene Ontology annotations
Aspect: molecular function
Evidence codes: IEA electronic annotation; ISS sequence or structural similarity

Genes annotated directly (1):
- CA2 (carbonic anhydrase 2): enables, IEA; ISS

GO term: cyanamide hydratase activity
Catalysis of the reaction: urea = cyanamide + H2O.
Identifier: GO:0018820
Parent terms: is a hydro-lyase activity
